Organism: Homo sapiens
Source: miEAA, NPInter precursor

microRNAs (1):
- hsa-mir-320a

microRNA set: TSPYL2
